# Mibefradil

Organism: Homo sapiens
Source: Harmonizome dataset CTD Gene-Chemical Interactions
Set type: chemical
Association: gene-chemical associations by manual literature curation
Measurement: association by literature curation

Genes (11):
LAMP1 CACNA1I KCNH2 HEXB CALCA ABCB11 CYP3A4 CACNA1H HEXA CACNA1G AGT

Link: http://ctdbase.org/detail.go?type=chem&acc=D020748
